Gene list: Maltose
Species: Homo sapiens
Database: Harmonizome dataset MW Enzyme Metabolite Associations
Link: https://www.kegg.jp/entry/C00208
Set type: metabolite
Association: protein-metabolite associations from low-throughput or high-throughput metabolomics studies
Measurement: association by data aggregation

Genes (7):
AMY2B, MGAM, AMY2A, GAA, AMY1B, AMY1C, AMY1A
